Factor: SIRT6 (sirtuin 6) (part 6 of 7)
Species: Homo sapiens
Database: GTRD 20.06
Method: at least one ChIP-seq meta-cluster of the factor in the promoter, -1000 to +100 bp from the transcription start site

Bound genes, continued:
Z82214.1, TLE2, FDXR, ENSG00000282728, SMAD7, TNFSF12, SPATC1, H4C8, SLC38A4-AS1, ZNF436, NUP54, TMEM231, SH3BP4, AMER3, CDH20, GSKIP, ACAP3, ENSG00000228265, TMLHE, SLC35D4, NKX1-1, CAP1P2, FAM174B, LINC02983, RALGAPB,
AC092667.1, DNAJA3, MIR933, ZW10, AL096828.3, RNU6-1252P, ENSG00000262831, SPATA21, SCNN1A, LOC105371006, WDR33, COXFA4, DPYS, EFCAB13, CPD, NUDT14, MET, AC015726.1, ENSG00000272994, C8orf33, GFI1B, MIR5692C2, HOXB-AS1, HEATR5A-DT, ENSG00000254610,
CENPBD1P, FAAH, AXL, MIR302D, CAMK1, NDUFAF5, SPSB4, ENSG00000215878, CEP192, SPATA33, RNU6-1236P, FAM178B, PURA, DHRS3, NOP35P1, APEX2, PPIL2, TTLL6, LHFPL4, RUFY4, ENSG00000234336, BIRC2, IRAK2, NT5C3B, PPP3CA,
NARS1, DNAJC30, LOC124902542, SRPK2, IL32, ABI2, MIB1, ANP32B, ENSG00000270753, CCDC88B, CHRM1-AS1, CCDC124, FBLIM1, ZNF774, RTKN2, CTTNBP2, ZCCHC14, AP006545.1, AL450992.1, CNIH2, ENSG00000259950, UBA1, ALDH1L1-AS1, LHX5, CATIP,
RPS6KA3, INPP1, DGKH, ENSG00000270393, TRAPPC14, DYNLRB2, PRRT1, SF3B3, GPRIN2, LINC00426, MEMO1P4, GNB1, AGO4, ECPAS, OXLD1, SNORA58B, NDEL1, ENSG00000270607, LYRM4, ENSG00000197912, ZNF785, MAP3K2-DT, MBL2, HOXA-AS3, ENSG00000236172,
LHB, AOX2P, AC110769.1, AC090948.2, UBE2E1, SLC25A2, ENSG00000279147, PFAS, REPS1, GPR146, UBE2Q2P13, RADIL, ZNF85, IQSEC3P3, AC027807.2, STK35, IFITM3, ANO10, MTOR, AL049833.1, ST3GAL3, ADAM11, HSPG2, ANKRD33BP1, OSR2,
DNAAF8, CHD2, AC013565.3, SLC36A4, BCDIN3D-AS1, MIR6781, NDUFS2, TMEM53, CLCN2, AL451067.1, ENSG00000224318, ACOT4, KCNK5, PLPPR5, SART1, JAG1, YTHDF2, ABT1, AC106873.1, ENSG00000224251, ENSG00000279320, APOE, POLDIP2, ZNF696, ENSG00000259353,
ENSG00000224540, LDB3, CBY1, UTS2B, LGR4, LRRC3B, TSPAN7, LINC03057, H2AX, ENSG00000213133, MGRN1, B4GALT1, SULT6B1, PRR7, AGAP2-AS1, SLC9A6, AL592464.1, NRROS, PCDH8, COX4I1, GPD2, ENSG00000237298, PIGG, ZNF488, ARSG,
MIMT1, GRINA, C5AR2, CDK13, RNU6-1099P, CCNE1, SEMA6A, TECPR2, HSDL2, IGF1, ENSG00000279091, CCDC33-AS1, GLIS2-AS1, CNST, TM9SF3, USP24, OXTR, ENSG00000272896, ENSG00000206549, NFKB1, LLPH, CFAP298, AC091180.5, LOC124900922, AP001025.1,
ENSG00000216775, RPL23AP79, QSOX2, FBXO34, NOD2, ENSG00000273432, GSTT4, SERAC1, AJ009632.2, DEPDC1, NKIRAS2, LAMC2, BRAT1, CHCHD7, SCMH1-DT, HCCS-DT, BHLHE22-AS1, LOC124900220, NDUFS3, CD1A, TNFRSF9, ENSG00000224097, FAM43B, AC011474.2, KCNJ6,
TMEM161A, AMER1, PSME1, MIR3975, UBA5, COIL, B3GALT5, ENSG00000258728, EPG5, CEP135, OAZ2, PSD, GPN3, DBR1, MIR744, SHMT2, AL513320.1, YWHAZ, MYRF, ALPL, MIA, ENSG00000281655, ZMYND8, FAM76B, ZBTB9,
COA5, MTRES1, ZBTB20-AS1, CHILL1, MAP7D1, ANKRD36BP2, LOC124904546, MIR6858, ENSG00000244627, PKN1, NGFR, EIF1, TMEM94, KLHL12, SPCS3, NISCH, KMT5B, LOC124903852, AC130895.1, YY1AP1, ATP7A, AC100797.1, AC005342.1, RNF38, ENSG00000265888,
AC007786.2, TIMM44, ENSG00000279422, RPL34, IKBIP, FBXO9, SH2D4B, FAM204A, EGLN3, PTCD3, WDFY3, DMD, ZBTB42, SLC34A2, ARL4A, LIPH, ERAP1, CHEK2, MTCO1P12, LTO1, KLHL24, ANKRD63, ENSG00000237525, PLOD1, HYAL2,
ENSG00000227834, MIER1, PTPRU, CZIB, TMEM179B, UTRN, RPS6, SMARCA1, GNAI3, MOB1A, ENSG00000271677, ZNF324, ZNF17, CHRDL2, MYNN, DNAJC4, PFKFB4, OR5G5P, TENM4, MEGF8, ENSG00000261717, EPB41, ENSG00000279453, GJA4, RBM18,
DNM3, CCS, AL355472.2, KPNB1, ZNF248, ENSG00000275945, CARTPT, IL6ST, NINJ2-AS1, SDCBP2, ENSG00000255050, AC011815.1, KIFBP, NICN1, H2AC15, CCDC71, NETO2, PRKAB1-AS1, TTLL1, HTD2, LDLRAP1, ZBTB11-AS1, ENSG00000276412, GPR27, ENSG00000241228,
FBXO2, TMEM230, UBXN6, PLOD2, TLCD2, RPL34-DT, ZNF496, SCARNA21B, AC044798.2, MRPL27, BATF2, BPHL, ENSG00000249599, FGFRL1, SACM1L, ZNF524, SRPK2P1, ENSG00000260519, ANO9, ENSG00000231856, SIAH1, LINC00846, TLK1, TICAM1, LOC283683,
GAMT, FANCM, CNP, CTNNB1, ART3, JUNB, LPAR2, TBPL1, AL162394.1, LIPE, CRTC1, C11orf68, ENSG00000243766, AC073046.1, AL356488.2, AC018653.1, ENSG00000213082, KRT14, WNT9B, RNF213, DDAH2, C4orf36, AC040169.3, FABP3, VTA1,
AC138466.3, GDPD2, SNX24, LENG8-AS1, LOC124900424, ENSG00000267385, LRRC8C-DT, AL357558.1, WDR75, ENSG00000239500, GYG1, INGX, BDP1, AL162424.1, AL732437.1, FBXL6, PRP4K, AP000240.1, ENSG00000269476, C10orf67-AS1, TMEM92, KICS2, AC073263.1, ZBTB45, SNORD14B,
FAM174A, DLL4, TRAJ2, PHF2, ART5, KMT2C, ENSG00000230433, MECP2, VIM-AS1, SNX12, CATSPERD, BRI3, FAM91A1, COCH, IGLVI-42, HAR1B, BTN2A3P, TET2, ILRUN, SLF1, MIR5191, MARVELD2, KIF12, ENSG00000274775, EXOC3,
TSPYL2, RNU6-984P, LINC01126, ABHD15, NCMAP, FAM167A-AS1, SNPH, ZSWIM6, ALG11, PLA2G15, ZNF225-AS1, IL18R1, AGBL5-AS1, ZNF202, PRKACA, SCYL1, RPL7P6, TCF12, MIR4716, ABCA15P, TFAM, NMUR1, RFT1, LAMB1, BANP,
ZNF547, SLC25A38, ZBED11, SACK1F, AL365181.4, IGLV3-21, AC004946.2, NRSN2-AS1, ENSG00000272384, ATM, MIR22HG, FADS3, AC096536.2, SPATA20, ATRAID, DDX19A, MYO19, COX6B2, ENSG00000234927, GFOD1, AC010997.5, DPY19L2P1, TPBG, ICA1L, MFF-DT,
EFNA1, NEK11, HCN4, RAB23, ENSG00000236540, MC5R, NSD3, LOC101927687, C8orf58, ENSG00000235015, ALOXE3, SYNC, CFAP92, LINC02749, COL6A1, ENSG00000279584, GPC4, ENSG00000275515, SLC25A17, ZBTB4, HMCES, FGF13-AS1, ENSG00000273796, NCK2, ENSG00000270992,
HMGCR, CYP2W1, ENSG00000282933, BABAM2, TMEM129, CAND2, PDGFA, S100A15A, FLVCR1-DT, TONSL, KCNK6, IL6R, MKRN2, PACS2, SELENOT, TENT2, HCRTR1, CLVS2, IGFL4, NAP1L4, CENPV, SUMO1, NOL7, ERG28, GPM6A,
LINC00847, SNF8, B4GALNT3, NRN1L, TRIM52, EMX2OS, SMARCD1, SET, GTF2A2, INF2, LINC01535, GGT6, NELFB, HDGFL2, FAM43A, MAP7D3, ENSG00000223714, YAP1-DT, PPP2R2A, AC093503.1, DAB2IP, ENSG00000197099, ENSG00000265015, UBE2G2, SLC66A2,
LZTFL1, NFKBID, GJD2-DT, PPIL1, MFF, RIPOR1, ENSG00000120709, LOC124903770, CYP46A1, MTMR7, AC007375.3, MTSS2, ATG101, KIAA1958, SLC25A51, TMEM63B, PRPF40B, UFM1, SNORD12B, LCE6A, TRA2B, MECOM, ULK4, RHOQ, ENSG00000227817,
NSRP1, SNHG7, MIR4479, CLEC4C, UQCC2, TEX9, SLC8A1, SDAD1, ELL2, SPC25, ENSG00000255864, MIR4746, ANP32BP1, ANGPTL6, L3MBTL2, CPLX2, SYCP2, EHD2, GOT1-DT, BAG6, ENSG00000277511, C17orf113, C3orf85, ENSG00000225422, LSM14B,
PAH, DPP4, AL136114.1, YWHAB, CSRP1-AS1, INKA2-AS1, FOXO1B, FUCA1, STAT6, LEF1, NPHS2, CLIC1, SDHA, ADA, AAR2, CCDC149, ENSG00000254333, ATP6V1E1, RNF8, HORMAD2, IFT46, LINC01703, KLF16, SORCS3, SLC43A1,
CST3, GSTO1, ENSG00000260450, ENSG00000260664, AL049597.2, FKBP3, JADE2, TNNT1, SMAD5, LINC02762, GPR156, ENSG00000261002, TMEM266, KCNN1, HOXB7, NKAIN1, NID1, TACR3, RNF13, PLEKHF2, PAK5, MRPL43, MIR6731, ZKSCAN2-DT, ZNF76,
ENSG00000282836, PLCH1, SZT2, ZNF689, HNRNPUL2, PRR11, ENSG00000279821, LHX2, TEF, CARD10, UQCRB, LOC100130357, AP006547.1, ACAT1, UGGT2, TMEM108, EPC1, RBMX2, ENSG00000252204, PDLIM2, KBTBD3, ZNF426-DT, CIMIP5, DNAJC7, CHMP4A,
AL136982.7, MOGAT2, ARID1B, ZNF721, SYT6, MIR5087, CERS4, RASGEF1B, CA2, URI1, FAXDC2, ZSCAN32, ENSG00000259717, PDIA5, OTOP1, RERE, LINC01565, ZNF37BP, POU3F1, MTIF3, DDX6, FAUP3, POLB, CALN1, ENSG00000270861,
ENSG00000256128, CLASRP, WNT7B, ADHFE1, GRM5, AC037459.2, PRKAG2, SYMPK, ENSG00000256861, PGBD1, FAM169BP, MYL9, TPGS1, KIAA0753, RAB11FIP3, MCF2L, MEX3B, ENSG00000258010, MARCHF8, NAA40, ENSG00000255432, ENSG00000283117, COX4I2, DYRK3, FRYL,
CNNM1, ARPC3, AC073508.3, PUS10, MIR338, ENSG00000277764, MRPS12, TRIM16, PNRC1, MIR1262, LINC01679, RPL32P27, SLC4A11, ACTR5, ARL6, LZTS1, RPP25L, MIR1972-2, AC092720.1, MRPL58, GNE, CNTFR, ASXL1, TCF7L1, WNT5A-AS1,
ASPG, AC011518.1, RANBP9, TCERG1L, NEMP2-DT, HMBS, ENSG00000215288, ARF4, ENSG00000272677, ENTPD2, RNA5SP416, MBD1, ACSL6, GID4, MRPL24, CTNNAL1, SEZ6, ZDHHC1, ENSG00000232187, SNRPF, S100A16, ZNF24, ENSG00000215572, CAMK2N1, ENSG00000227747,
ETFB, SPATA7, ENSG00000247317, AC008569.1, KDM4C, ENSG00000259702, SNORD104, OVCA2, DNM1L, NACAD, TRAPPC12, SEL1L2, C3, RPL37P9, WDR44, SOCS7, GFRA1, ENSG00000258653, PLEKHA1, SND1-IT1, AZIN2, ZNF138, NDRG3, AC114489.1, LOC100506235,
CNPY3, LOC105372430, DNAAF5, ENSG00000236555, UGT8, ALG2, KDM7A, SAPCD2, ZMYND19, PCDHA1, SNORD17, RMND1, EFR3B, SPSB1, RUSC2, ENSG00000278531, ENSG00000276302, RRS1-DT, ATG10, CBLN3, CCL5-AS1, GNPNAT1, COL11A2, NGFR-AS1, IQSEC3,
KRTAP4-12, AC073957.1, ENSG00000248590, R3HDM2-DT, CCDC117, SLC4A8, ADGRB2, PANX2, PARD6A, PIAS2, GAPVD1, FKBP1B, ENSG00000231294, FAM167B, CLTA, ZYX, ENSG00000227087, AL121829.2, OR10AE3P, ENSG00000248457, TLCD3A, TRAPPC10, POLRMT, VSTM2L, MT-TP,
MFAP3, AC002456.1, IRX6, PAFAH2, ENSG00000236107, CC2D2B, OLIG2, GPR45, TCF24, POU2F3, ASXL3, SYT13, CDKN2B-AS1, DPCD, ASH2L, WDPCP, PPA1, PSMD7-DT, MUC13, NDUFA9P1, CHMP4C, SLCO5A1, TIMM10, SHQ1, ENSG00000256790,
PARP15, DAAM2, FMR1, RCBTB1, DYNLL2, HLF, DPP10-AS1, LOC107985532, BEND6, SLC35A5, CD55, TRMT11, LINC01963, CACNG8, RN7SL3, MVB12B, MAJIN, BBIP1, RMC1, WDR37, ALDH16A1, LY6K, RNU6ATAC, CHSY1, PDS5A,
PCBP2, AC010395.1, AFF4-DT, LRRC59, AL589843.1, CLDND2, OGFOD1, STARD3, ENSG00000259349, EHD4, ITGAE, CCDC92, NECAB3, PLAC9, TSHZ3, DNAAF19, WDR81, COX5B, AC140725.1, ASRGL1, SH3TC2, PTCD2, SLC22A6, ENSG00000280129, DOLPP1,
MDH1, FBXO27, IQGAP1, PRPF8, CIAO2A, AC104564.3, ENSG00000264943, COL16A1, GDAP2, AL355312.2, ENSG00000280233, ACAD10, ZNF566, AP001269.4, FADS2, BCL10, ARHGEF11, ENSG00000254979, CYP11A1, SCML2, DEPDC1-AS1, HCN2, TMEM107, LAT, GPR155,
SLC66A1, ELFN2, SEMA5B, DDX18, LOC100288241, IRAK3, COXFA4L3, AP1M2, NTAN1, ENSG00000259441, LRRC8C, AC114341.1, LARP1B, GNA13, AP001107.4, SUPT3H, ENSG00000279444, SH3D19, AC011815.2, RHBDF1, NUDT21, USP35, MTBP, SLC30A7, ENSG00000264668,
PRMT7, NRXN1, C2orf68, AC000403.1, MORN2, MTMR1, ENSG00000233236, FLYWCH1, SNORD66, TRERF1, TSPAN14, ENSG00000233929, GVQW3, ABCB1, SPECC1L, RNU6-1066P, AC020703.1, LINC00668, AC090952.2, DOCK7-DT, ABCA17P, ENSG00000282413, TARDBP, LMBRD1, GS1-24F4.2,
PLEKHO2, CBX7, LINC01762, B4GALT2, ENSG00000267699, SIN3A, CEBPG, SUGT1P1, CRABP1, SEPTIN4, C2-AS1, ENSG00000064489, ZMYM6, LINC02028, DNAH10, ENSG00000256982, CDKL3, CFAP221, ENSG00000179082, PGAP4, CXXC1, CRIPT, AC008840.1, EXOC6, ZZEF1,
CHFR, IRF2BP1, LHFPL2, ENSG00000249650, TMEM86A, SOX7, CLDN11, ARL8B, TMED1, AC135782.2, MRPL19, AP003031.1, DAPK2, AP3M2, DROSHA, CDC50A, RHPN1, ENSG00000236519, ENSG00000226040, TRAF4, MST1L, GIPR, PCNX4-DT, JAKMIP1, RNU6-841P,
RTP5, ARHGAP1, LINC01255, ENSG00000280417, RPL32P22, SPINDOC, GAB2, RNU6-1276P, RSPH3, CRACR2B, RNF152, HCFC2, SORBS1, NEMP1, YIF1B, HSD17B1, IGLV11-55, DCDC1, IQCH, ENSG00000255835, AC010519.1, POP4, MIR6846, IGF1R, MRPS16P3,
C19orf47, LRRC37A5P, CSPG4P13, MRPL20-AS1, CPTP, LOC107987327, MIR4530, CELA2B, THEMIS2, ABCC5, LSM7, ENSG00000232296, ENSG00000206417, ZNF84-DT, LINC02204, EHMT2-AS1, TTLL8, ENSG00000224418, PSMC3IP, PDE2A, S100A14, AMPD2, RNFT2, LNX1, PLEKHM3,
ABCA1, ZDHHC16, NEK5, CATSPERZ, MIR6745, AC007250.1, EPCIP-AS1, MPLKIP, CDCA4, TRMT112, FAM120A, ENSG00000245322, TUT1, DOK5, TERT, PCED1A, RNU6-1047P, DEMA1, LOC124909376, FN3K, ENSG00000239443, SKAP1-AS2, SLFN13, ERI3-IT1, CHERP,
ABHD17C, GPRIN1, BCL2L12, CPXM1, CD109, BMP1, UACA, ENSG00000230955, UVRAG, AC067750.1, CSNK1D, SLC30A6-DT, EBI3, COX5A, ZNF546, PPM1D, LINC01276, ENSG00000267325, TMEFF2, AC006033.2, SFRP5, B4GALT7, ENSG00000219565, LOC100419891, PLEKHO1,
RASAL2, GLYATL1, MIR1-1HG, EIF2B3, PSD3, SHISAL2A, MKRN1, AC027682.6, FOXM1, ENSG00000240063, MSS51, AF111167.1, RNU5E-6P, NUP205, ZSCAN12, TFF3, AL031587.2, CFAP52, SLC1A7, AUTS2, STK40, EWSR1, SIN3B, PLPBP, CFL1,
ASH1L, PPP1R12A-AS1, C10orf143, AF129408.1, STAM2, RNA5SP417, ENSG00000237074, CCDC92B, ADIPOR2, ENSG00000251396, EPM2A-DT, ENSG00000261215, XPC, SATB2, METTL2A, TOX4, MRO, H2BC6, MTM1, FSAF1, MARCHF6-DT, ENDOG, MIR4767, ENSG00000230910, FAM171A2,
GSDMD, LINC01198, AP004609.1, RBM7, ZNF804B, MPI, IGDCC3, ALOX12B, AL391863.1, RCC2-AS1, SCAMP1, ARTN, YBX1P4, NLRC5, AC009088.3, LOC105370185, MIR548N, ENSG00000220583, DDB2, SCNN1B, ENSG00000254483, TRNT1, NIBAN2, BCRP3, RAP2A,
ABLIM1, SEC61A1, ZNF165, LIMD2, ENKUR, ZNF22-AS1, AC119396.1, ENSG00000253218, LVRN, ENSG00000225774, DSG2, ENSG00000226549, ENSG00000269388, LHX9, AC006111.1, ENSG00000267059, CDKN2D, BUD13, ADAMTS15, LMTK3, UNKL-AS1, ENSG00000272980, HOXC-AS1, KIAA0825, LMF2,
CXADR, ENSG00000230832, NPAS3, PRR12, ENSG00000235510, ENSG00000270976, TMSB4X, ENSG00000253288, C9orf40, AC139720.2, PIP4K2C, PELP1, ADAM10, KANSL2, ANKRD17-DT, ZFAND3, UPK3A, SMC2, FLJ30679, MIR4665, ZNF616, CENPH, ETFBKMT, SYAP1, GALNT12,
ENSG00000253798, CD2BP2, TMCC1, SNORD117, DIABLO, ENSG00000278922, SAMD5, ENSG00000279198, ENSG00000232725, TVP23C-CDRT4, ENSG00000235494, PIP5K1B, MAML1, HPS4, PPP3CB-AS1, RNVU1-15, ZFTA, ENSG00000251118, ENSG00000223475, VWA1, TUBA4A, ZNF83, JPT1, ERCC6L2, ENSG00000254027,
LOH12CR2, GET1, ANXA11, POR, ATP6AP1, RMDN3, AGXT, ZNF559-ZNF177, ASS1P2, ENSG00000228261, JAG2, PDCD6IPP2, MT-TS1, ODAD2, PIBF1, HELQ, ICMT, UROS, C14orf119, MIR140, KAT14, ITPR2, AL358394.1, NOVA1, SDF4,
ENSG00000242960, RAD50, ATXN7, TYW5, AL450426.1, GPAA1, AC106795.3, KAAG1, CA5BP1, AGPS, DDX60L, PXK, PATZ1, ENSG00000268870, ENSG00000268790, LMNB1-DT, SNTA1, WDR73, SLC25A31, NKD1, SAMD13, RAI1-AS1, ENSG00000275646, TLL2, ENSG00000277971,
OR5BC1P, RAET1K, ENSG00000259943, FOXN2, DOK6, FAM111B, EPHX4, BANF1, PPIC, PLXND1, AC109462.3, ENSG00000111780, ENSG00000257883, TTC3, DAPK1, CSGALNACT1, N4BP1, LMF1, CITED1, HOXA10-AS, TRAV2, SERHL, LOC107984010, HBQ1, PRAME,
HNRNPKP3, CDCA3, WIPF3, SLC1A5, ARHGEF26-AS1, ZNF189, SLC27A3, PEPD, SKIC3, PNLIP, ENSG00000159712, TBC1D5, AC139100.1, MIR367, JOSD2, SOD1, GABRR3, ENSG00000230427, BSCL2, DOK4, AL592146.1, RUVBL2, LRPAP1, PID1, ZNF106,
ENSG00000267261, EPHB6, PSTPIP1, GCH1, RNF123, PGAP6, CR1L, KMT5A, TOX-DT, KCNC2, SGO2, ENSG00000270223, ENSG00000236869, COQ10B, ENSG00000168746, ENSG00000234713, REV3L, CEP15, SCN5A, ENSG00000265060, SPNS1, ENSG00000229970, AC012572.1, MIR4645, KEAP1,
IRF5, GSTK1, SNX2, EIF4G2, SYNPR, PTPRA, ENSG00000283108, IRX5, LOC105369167, ENSG00000272679, SLC25A32, FAM86MP, VMAC, CD82, ITK, MRPS31, CBLN4, CTDP1-DT, PRDM11, ABCC10, ANKLE2, MARCHF2, MIR200CHG, ARMC7, PFDN4,
PLAG1, PCDH1, LOC101929577, ABRAXAS1, OVOL2, PUM1, AC026471.5, ENSG00000245526, AC079174.1, AMPD1, ENSG00000261461, ENSG00000233028, ARRB1, ENSG00000243024, COCH-AS1, ANKRD9, EIF4A3, ENSG00000274605, DRC3, ENSG00000214857, TMEM204, MIR6810, CYB5R5, XRN2, RNU11,
ZNF542P, MAST1, MIR4259, HELLS, USP11, PLD1, GRIK3, ANKRD34B, MAP6, ELOA, AP4M1, MARCHF3, SMIM24, HHIPL1, COX20, SCARF2, OTUD1, GRK5, BIRC7, AC122719.2, FLOT2, AK9, KAT7, OOEP, TDP2,
CTNNA2, HEYL, MIR762, SOWAHB, TBC1D4, ILKAP, ESRP2, TMBIM4, C1orf56, PNRC2, UQCRC1, TRAPPC8, CAB39L, RNF223, PREPL, PLA2G6, NT5DC3, AL033528.2, SLC7A11-AS1, PARP2, FKBP15, AC084809.1, CD58, CLUL1, ANAPC11,
ENSG00000235159, EXD3, NUDT8, TGFB3, LINC02722, TBC1D28, FAM180A, CDK1, ARL2-SNX15, FBXO30, RALBP1, PKD2L2, MIR4774, TMEM168, ENSG00000258465, UNCX, RSPH1, AP5Z1, ENSG00000276067, CCDC134, LOC105371824, TRIM26, AK3, PERM1, WDR27,
RAB39A, SELENOI, SKA3, CCDC142, AC084082.1, LTB, RFESD, POLR2J, AL603962.1, ENSG00000272967, TNNT2, KIF17, AC010997.3, WSB2, SC5D, HERC3, ENSG00000230122, MAP2K1, DUS3L, LOC101927495, ZNF19, ANKRD33B, ZIM2, HOXA7, TSC22D3,
CDX1, AL139286.2, RRP1, RPL35P5, VPS25, MIR124-3, STK32B, PPTC7, TMEM9B, FALEC, NR6A1, ENSG00000237436, MED28, ACSS1, ACAN, VPS16, DBNDD1, KCNA1, HDAC11-AS1, AC145124.1, RALYL, TRMT6, THRAP3, MIR32, ZNF319,
THUMPD1, HIF1AN, SNORA14B, RNA5SP165, PRRT3-AS1, TEDC1, NDUFV2, AL391335.1, ARID1A, KLHL22, ANKRD20A11P, AC000123.1, LINC01271, AC009716.1, BAALC, FXYD5, ZNF444, ST13, POLD2, MYO1H, ENSG00000277108, SYS1-DBNDD2, RPN2, SGPP1, AC020558.1,
CYRIA, CCDC159, IMPACT, FARS2, MPZL1, PILRA, RBM27, TRIM65, HMBOX1, UNC5D, ARHGEF19, LRRC3-DT, ZNF654, RNF141, PCLAF, HEBP2, EDEM1, CPQ, PIH1D1, RPL37P5, NECAB2, ZNF432, VEGFA, EIF4A1, ZNF767P,
NAT1, ZNF610, PCSK2, ENSG00000231102, RAB3IP-DT, ABCA2, FRY, CSRNP1, NKX3-1, LAMTOR4, GPR12, USP42, TDH-AS1, VMA22, ZFP14, CDKN2C, AXIN2, ZNF682, ENSG00000259424, TAB1, ENSG00000258633, GINS3, TIGD7, AL021707.1, ENSG00000264066,
ADAMTS10, HERC1, IPO8, PHLDB3, PAK6-AS1, ZNF890P, AHCYL2, ZFAND2A, FUBP1, RN7SKP225, HEATR1, MYL11, ENSG00000251279, AP003555.1, AOPEP, ENSG00000268518, SLK, TMEM265, IGF2R, TRIM7, FRMD6-AS1, ENSG00000258605, ENSG00000271576, PRDM14, FAM95B1,
EFHD2, TMEM44, FOXI1, IL40, CRLS1, CLOCK, COQ4, CEP55, SLC25A42, LRRC7, ZIC3, CALU, PABPC4, ENSG00000272657, CYRIB, DNAJC14, ENSG00000268938, LEMD1, PIK3CA, TRBJ1-6, LINC00173, AC108142.1, POU6F1, LINC00327, GGA3,
RIOK3, AC024614.2, UBAC2-AS1, USP18, CCDC7, EDEM3, AADAT, MIR2113HG, EIF3J-DT, HELZ2, CD151, TCN2, FBXW4, ZNF385A, AC008703.1, UQCC3, LOC102546299, ENSG00000223986, CACNB3, ENSG00000236894, ENSG00000279126, ENSG00000254527, RNU7-107P, DNLZ, MIR4754,
FAIM, DHX30, CERKL, LRRCC1, AL137078.1, MRPL2, ULK3, LOC101927344, CD99P1, ATP13A1, TMEM52, SERTM1, PARL, PIH1D2, EXT1, CIMIP2C, SH3GLB1, CLPB, ENSG00000227468, ACSS2, LY6G5C, CYB5R2, ZNF221, LINC02980, RREB1,
COPS6, MAD2L2, MYCBP2-AS1, ATP6V0D2, PMF1-BGLAP, ENSG00000253133, ENSG00000266445, MIR4635, MRPS27, CBLL1, ZNF3, TSGA10, TTC21B, PON1, ZNF283, MAX, LEFTY1, LINC00870, TPM2, ENSG00000279259, GNAS-AS1, DYRK3-AS1, SNORA57, ENSG00000251435, ANKRD52,
TSPOAP1, KDELR3, CRHR2, ZBTB17, MTMR10, HOXD13, SKAP2, SLC32A1, RANBP6, ADISSP, RN7SL835P, BRAF, VGLL4, EBPL, TTC34, STT3B, PRMT8, WNT4, CDSN, PRKAR1B-AS2, SETMAR, KLF2, MIR6821, PRKG1, SMAP2,
AC093459.1, AMMECR1L, PPP1R3E, LINC01956, LCE1F, AC022364.1, LOC105375614, NPTX1, RPS14, TBK1, RPS28, NRSN2, REEP2, CCNT1, ATP5MK, KCNH6, GCC2-AS1, RRP15, PPP4R2, DCAF4, FANK1, PRELID3B, MXRA7, KRABD5, AC005609.5,
B3GNT9, ENSG00000260778, CEP85, ENSG00000258777, RSPO4, VWA7, ENSG00000228685, TSPAN13, AC011995.1, FBXO43, TSN, DESI2, HM13, ENSG00000262302, CDK11A, ZNF565, NR2F1, DHRS4, TJAP1, SLC38A1, ENSG00000279901, DHRS4-AS1, AC007991.3, PRAG1, ST7L,
IGFLR1, SDCBP, MRPS17, AC010969.1, MROH8, CCDC137, PIP4P1, EMD, RASL11B, GANAB, CDC50B, NOL9, PNO1, RPL37P13, ZNF555, SREBF1, ELL, GPRASP2, AFF4, HJV, KCNMB3, GTF2F1, SNAI2, PYCR1, ATP5F1A,
TLN2, GPX7, SOCS2, SP4, OTP, SNORD46, PCGF3, TMC4, AFG2A, SLC71A1, CCDC88A, LINC00161, NBPF25P, NUP50, TPRG1L, MCF2, LINC02018, PLXNA3, MANBAL, MLKL, IL1RAP, BOD1, MYL3, TSNAX, ENAH,
H2AC13, PTGR2, AC011498.3, JADE3, MIR644A, TPST2, KATNAL1, ENSG00000229259, SLC25A35, THAP1, PRKCZ-DT, ZNF747-DT, AC110285.6, FEN1, SLCO2B1, KIF1A, RASGRP4, KIFAP3, AFG2B, ERCC6, GPT2, PDCD5, LOC124907725, DDX21, MTO1,
CA14, C12orf60, LOC105370645, MRTO4, SMOC2, ENSG00000283366, RPL11, OLFML2A, LINC01709, LIMA1, GLP1R, THNSL1, RECQL, USP13, MYCBPAP, ENSG00000254635, ILDR1, AC015712.4, WWC2-AS2, TAF15, AC010768.4, MIR4309, CLK2, POM121, ZEB1,
LOC100533852, VKORC1, ASAH1, SUSD2, TTC13, ENSG00000232735, ZKSCAN5, LTBR, LHFPL5, PHAF1, LOC124900399, ZNF146, ADD3, DNAH14, NOP10, ATP13A3, ARID3B, CHCHD2, LOC124905092, MYCN, LOC124900886, TTBK2, ENSG00000269019, CBL, RN7SKP259,
ENSG00000280387, MIR6877, ATP1B3, AC011466.1, PRC1, ENSG00000267278, ENSG00000280239, ENSG00000278952, FBXL12, CIBAR1-DT, ENSG00000230530, NUDC, SLC6A6, ENSG00000268942, DCXR, SPRED1, TAF13, IL17REL, ATP5F1E, TIAM2, ATP2A2, ENSG00000279631, ZNRF2, MIR6859-1, FGGY,
STX7, DCTN1, IRF9, MT1IP, SAXO5, ENSG00000268823, FRG1-DT, TBC1D25, TMED4, ESRRG, DUSP3, INPP5E, ENSG00000253821, ENSG00000253226, RNASEH2A, MPP3, PRXL2A, THUMPD2, ASIC2, ZNF143, MARVELD1, SCUBE2, EBF2, LINC02550, GSTA4,
TUBA3D, ENSG00000279086, PELO-AS1, INTS11, DNAH7, TRIM62, ENSG00000232218, TMEM9, CBX3, C8orf82, TMCC2, CTHRC1, HDHD3, ARHGAP9, RNU5F-4P, MGAT3, PRG3, SMARCAD1-DT, SETDB1, POU6F2, ENSG00000230313, NUDCD1, ELF1, ARL6IP1, CENPM,
SLC2A3, EIF6, DIS3L-AS1, MED26, RAB3C, CDK10, ARHGAP20, AC034114.2, GPS2P2, LRRC4, CNIH3, FOXD3-AS1, ARMCX3, LAMTOR2, LINC01780, AC117500.3, RRS1, SRRD, TBL2, AC022966.1, ATG16L2, ENSG00000279393, HLX-AS1, ENSG00000272752, ARHGEF2,
TRPC1, FNBP4, YKT6, AC011445.2, LONRF2P1, FAHD1, HHIP, DHX9, PRSS3P1, POLR2J4, CSE1L, INO80, COA4, ENSG00000260338, AC098614.1, RPL21, ENSG00000250574, ALDH3A1, ASPNAT, BHMT, HNRNPD, ZBTB2, LINC00658, AL109659.2, H2BC7,
PTBP3, MIS12, RBM47, AL136301.1, SNRNP27, CDKN1C, PCIF1, EPAS1, PIERCE1, B3GALT6, LOC119746555, HSPB3, ACADVL, RNA5SP375, NUSAP1, KIAA2013P1, TP53I11, SLC9A5, RSF1, IZUMO2, WDR62, IFT52, MIR6819, MRPL35, MAP3K2,
RNA5SP77, AURKC, GALNT16, RGMA, ENSG00000271664, GAREM2, AP004609.3, ENSG00000278957, RPS6P16, URB1, DCP1B, DDR1, LOC101927018, CCDC126, ENSG00000260924, AC005921.2, TKT, CCDC77, WWTR1-AS1, NOTCH3, RPGRIP1L, ATP5PF, NCOA1, ENSG00000232742, CAMSAP1,
RNF126, UBE2E2, NTNG1, ENSG00000236269, SAXO6, FAM86JP, PRSS30P, ENSG00000282870, ENSG00000259738, LINC01721, DYRK4, UNC45A, ENSG00000270440, AC116158.2, ALG14, PPP1R14B, SLC8B1, KCND2, SRGAP2, ENSG00000238324, AC012313.9, ENSG00000182057, ARHGEF17, RPL32P23, LINC01278,
RBM42, RTF2, ANO4, NR4A3, ENSG00000263884, BEAN1, STK10, MAP2, EML2, RN7SKP22, RAB9A, ENSG00000239254, MIR4453HG, STRA6, TRIM23, SPIRE2, RNF115, ENSG00000258611, OSER1, KIAA1586, ENSG00000230671, FAN1, ZNRD2, ENSG00000263958, PYY,
LRRFIP1, FLJ33534, EEF1A1P19, LZTS3, PPM1J, BGLT3, AGAP1, ALB, PTTG1, VIRMA-DT, AP006219.1, ANKRD23, AL358933.1, ZEB2-AS1, ERBB2, TPST1, RABGGTB, SLC50A1, JMJD1C-AS1, AC009163.7, CCDC154, MICALL1, GSAP, AC069185.1, ADGRG4,
MIR33A, KRT32, PRMT6, COPRS, ENSG00000254454, ENSG00000105793, APP-DT, GARIN5A, AC010198.1, CRKL, ENSG00000279673, NKAIN3, ENSG00000260081, MTNAP1, CSNK2B, TBXAS1, LINC01145, ENSG00000253172, GABRB2, ENSG00000272277, AC022916.1, ACTRT2, TCAF1, SORBS3, NMRK1,
VSTM4, NTM, LOC100507336, HOXD10, CLIP4, SLC71A2, ENSG00000279140, CCAR1, MIR3665, CDR2-DT, ATL3, GPRC5D-AS1, LINC03009, KIF3B, SETD4, RARRES2P6, EFL1, ZNF446, CCNJ, PRSS21, OTOP3, JADE1, HECTD1, PEX1, TMEM91,
P4HTM, AMIGO2, KRCC1, UCKL1, MED4, ACVRL1, TBCCD1, PDE6D, RASL11A, DTD1, KRT10, RNU6-293P, SCAF4, PLPP1, GRAMD1B, MISP3, RPS5, ANGPTL8, EFCAB12, KDM3B, TRAM2-AS1, NAXD, ENSG00000223935, AL360169.1, ADGRG6,
ZC3H7A, ENSG00000274259, CRABP2, C9orf78, TOP3B, ENSG00000253799, ZNF540, ONECUT1, KRTCAP2, PPIA, ENSG00000280087, ZC3H10, OPLAH, MIR6780A, SARM1, BMP4, CLPSL1, MAPKAPK3, PTGES3, FBP1, ACSL4, EVX1, ENSG00000272154, KLHL7, UTP15,
GTPBP1, AC010632.1, ADRA2B, PTTG1IP, BHLHE40, CLCN1, FMO5, DMXL2, ATP2C1, PPP6R1, PROX2, CACNA2D4, ASL, MMP21, GPR83, LNCATV, MIR3667HG, AQR, SLC52A1, LAD1, VPS37C, ENSG00000227556, ENSG00000261884, ZRANB2-DT, RTL8A,
KISS1, SRRM1, TFIP11, RGL1, SLC9B2, MED22, RBL1, NFIX, COX6B1, RN7SL156P, CTNNA1, CDC42EP3, ENSG00000273142, ABCB10, ARFGEF2, ST6GAL1, ARIH2, USP39, RCAN2, ZNF697, EHMT2, ENSG00000279585, PRSS56, ENSG00000176243, AC024559.1,
VLDLR-AS1, FRG1BP, RNU6-781P, AC087623.2, SNRNP35, EPB41L2, LHFPL6, ENSG00000279555, C21orf58, ENSG00000224334, ENSG00000251003, JUND, ENSG00000253549, LYSMD2, GSTM3, SLC35G5, PPP1R15B, NADK2, PDK4, LINC00472, AP002770.1, TGFBI, ENSG00000227028, HS2ST1, SCARNA16,
CYB561, PLAAT3, TMEM38B, DRC9, DHX37, ENSG00000256591, ENSG00000269800, ENSG00000232912, INTS6L, ENSG00000252139, SIAH2, AC120053.1, THOC3, BMPR2, LINC01159, ENSG00000223559, AJ239328.1, U2SURP, RPL7P25, RAD1, MUC12, CTNS, DNAJC18, ALG13, TOR1AIP2,
ABO, MST1, R3HCC1L, LINC01770, ENSG00000264345, ENSG00000277112, ENSG00000259746, RN7SL838P, ZNF433-AS1, AL023881.1, CNBD2, FSD1L, ENSG00000233203, UHRF1, SFRP1, PIM3, MRPS28, MEAK7, HNRNPA2B1, MOAP1, CYC1, RAB27A, LIF-AS2, HCG25, P2RX5,
LOC105371200, UNC5B, LFNG, ARHGEF6, ZBTB41, ARID2, PSMA3, SNX11, IL4R, AL353803.2, AC027307.1, ENSG00000271257, PHF19, ZFP69B, RPS18P5, ENO1-AS1, DKK1, LINC03126, ZSWIM3, RPP40, SPIB, APOBEC3G, PAM16, NUDT9, KHDRBS1,
MS4A13, HOXC4, GNPDA1, AC010618.2, ENSG00000255916, DCAF15, AL928654.2, TTLL10, ZNF549, AC243829.1, LIMD1, H3C12, PJA2, MIR583HG, ENSG00000263606, LCN8, ENSG00000250725, ENSG00000235316, AC090607.5, AC006115.1, CYREN, MCM7, PDSS1, LINC02891, ZNF853,
AKTIP, CPEB3, LAPTM4A, LNX1-AS2, HSF2BP, ENSG00000226419, AC103564.1, LIMK2, STIMATE, LINC01128, ICAM5, ENSG00000224260, TNS3, TMEM68, VAC14, ENSG00000282995, SLC9A8, MIR4656, SNORA80B, LINC01756, SMPD2, USP20, COG1, LATS2, CSTF2T,
SHISA2, RPL26L1-AS1, NR1D1, SMIM29, AC020659.2, ENSG00000258569, SCAPER, SLC66A3, MKLN1-AS, RN7SL88P, CARS2, RASL10A, GRIFIN, CUL4B, GATAD1, ENSG00000264655, CCDC24, MYO9B, ZNF883, CRHR1, KAZN, GPR39, LIG4, NCLN, LOC101928053
